Gene list: BL5433 (ERCC6)
Species: Homo sapiens
Database: Harmonizome dataset NURSA Protein Complexes
Set type: protein complex
Association: protein-protein complex associations by identification of protein in complex recovered using IP-MS
Measurement: protein complex by immuno-precipitation followed by mass spectrometry

Genes (309):
ACTB, ACTC1, ACTG1, ACTG2, ACTL6A, ACTR5, ANLN, ANXA2, API5, ARCN1, ARHGEF2, ARHGEF9, ASB18, B3GLCT, BAG2, BCAS2, BLM, BNIP3L, BYSL, C4B, CALU, CARNS1, CAST, CBX8, CCAR1,
CCAR2, CCT2, CCT3, CCT5, CCT6A, CCT8, CDCA5, CDK2AP2, CDK9, CHD3, CHD4, CHD6, CHD8, CHERP, CHKB, CKAP5, CLASP1, CLASP2, CLCF1, CLTC, CNOT1, CNOT11, CNOT2, CNOT9, COIL,
CPSF6, CSE1L, CTNND1, CUL4A, DCD, DCLRE1A, DDB1, DDX17, DDX19A, DDX39A, DDX3Y, DDX46, DDX5, DDX52, DIAPH3, DIDO1, DMAP1, DNAJA1, DNAJC11, DNM2, DSP, EEF1A1, EEF1A2, EHBP1L1, EIF2S1,
EIF4A1, EIF4A2, EIF4A3, EIF4G1, ELOC, ENO1, ERCC6, ERCC8, FASN, FEN1, FHL3, FIP1L1, FNBP4, GALK2, GAPDH, GARIN3, GATAD2A, GATAD2B, GCN1, GLYR1, GPI, GTF2I, GTF2IRD2B, GTF3C1, GTF3C3,
GTSE1, HCFC1, HDAC1, HDAC2, HEATR5A, HLTF, HNRNPF, HNRNPH2, HNRNPK, HNRNPM, HNRNPU, HSP90AA1, HSP90AB1, HSPA1B, HSPA1L, HSPA2, HSPA5, HSPA6, HSPA8, HSPB1, HSPD1, HSPG2, IGFBP3, ILF2, INPPL1,
IQGAP1, KDM1A, KHDRBS1, KIF11, KIF22, KIF23, KIF2C, KIFC1, KPNA2, KPNB1, LAMA5, LAMC1, LDHA, LMNA, LMNB1, LOXL2, MAD1L1, MAP7, MATR3, MBD2, MBD3, MCRS1, MEP1B, MKI67, MOB1A,
MSH2, MSH6, MTA1, MTA2, MTBP, NACC1, NCAPG, NCOR1, NDRG1, NDUFV1, NFATC2IP, NFRKB, NHSL3, NIBAN2, NOLC1, NONO, NPM1, NR2F6, NUCLEOLIN, NUDC, NUDT21, NUMA1, NUP153, NUP205, ORC1,
PABPC3, PARP1, PATL1, PAXIP1, PCBP1, PCBP2, PCBP3, PCMTD1, PDS5A, PGBD3, PGK1, PIAS2, PKP3, PLIN3, PLOD3, PNO1, POLD1, POLDIP3, POLR1A, POLR1E, POLR1G, POU2F3, PPIA, PPP1CB, PPP1R13L,
PRDX4, PRPF19, PRPF8, PSMC6, PSME3, PTBP1, PUF60, QKI, RAB3GAP1, RACGAP1, RAN, RANBP2, RANGAP1, RAVER1, RBBP4, RBBP5, RBBP7, RBM39, RCN1, RCOR1, RFC2, RFC3, RFC4, RFC5, RFX5,
RIF1, RPA1, RPL11, RPL14, RPL21, RPL23A, RPL24, RPL7, RPLP0, RPRD2, RPS2, RPS27A, RPS3, RPS3A, RPS4Y1, RPS8, RRM2, RUVBL1, RUVBL2, RXRB, SCAF11, SDC1, SDC4, SEPTIN2, SEPTIN9,
SFPQ, SHMT2, SMARCA4, SMARCC2, SMC3, SMTNL2, SNRNP200, SNRPB2, SNRPD3, SNRPF, SP1, SQSTM1, SYDE1, SYMPK, TAF10, TARDBP, TBC1D20, TCOF1, TDG, TKT, TLN1, TOE1, TOP2A, TOP2B, TOP3A,
TP53BP1, TPR, TPX2, TRAFD1, TRIM21, TRIM28, TRIP13, TRRAP, TUBA1B, TUBA1C, TUBA3E, TUBB, TUBB4B, TUBB6, U2AF1, U2AF2, UBA1, UBE2S, UBE2Z, UCHL5, USP9X, WAC, WAPL, WDR5, WDR82,
WRNIP1, XPO1, XRN2, YWHAB, YWHAE, YWHAZ, ZBTB21, ZFR, ZNF106
